Disease: KUFOR-RAKEB SYNDROME
Species: Homo sapiens
Database: DisGeNET, all sources
UMLS: C1847640
Class: Disease or Syndrome

Score 0.3 or more (1):
- ATP13A2 (ATPase cation transporting 13A2)

Score below 0.1, mostly text-mined (10):
- SNCA (synuclein alpha)
- KARS1 (lysyl-tRNA synthetase 1)
- PLA2G1B (phospholipase A2 group IB)
- SLC6A3 (solute carrier family 6 member 3)
- YWHAZ (tyrosine 3-monooxygenase/tryptophan 5-monooxygenase activation protein zeta)
- EGLN1 (egl-9 family hypoxia inducible factor 1)
- FA2H (fatty acid 2-hydroxylase)
- PANK2 (pantothenate kinase 2)
- LRRK2 (leucine rich repeat kinase 2)
- PLB1 (phospholipase B1)
